Organism: Homo sapiens
Source: ChEA3 tissue library, colon
Content: genes co-expressed with the factor in samples of this tissue

Co-expressed genes (300):
RP11-169D4.3, FABP12, IL12RB2, GPR156, ADCY10, PLK5, GLT6D1, RP11-147I3.1, DNAH2, OR3A2, UBTFL5, RP11-959F10.4, CHRNA7, OR2B6, ZNF560, SPMAP1, ZFR2, RSPH10B2, CPLX4, FUNDC2P4, ZNF286B, CTD-3105H18.14, DNAH10OS, AC013439.4, RP1-140K8.3,
PRAMEF14, GTF3AP1, NUP210L, HYAL6P, CCDC62, RP11-419M24.1, RP11-395N6.4, SAMD7, CYP2G2P, CTD-2299I21.1, RP4-725K1.1, ZNF430, RPL38P1, VN1R64P, RP11-561O4.1, SLC22A24, RP11-235D19.4, RP11-753B7.2, GS1-124K5.2, RP11-564C24.1, RPL17P35, OR4A12P, SCN11A, CCNHP1, ZNF735,
GS1-54N10.1, ANKRD26P1, CATSPERT, SUCLG2P4, CFAP58, DYDC2, NIFKP1, GKN3P, UCMA, PIEZO1P2, DMC1, RP3-474G15.1, RP4-791K14.2, GOLGA6A, CH17-13I23.1, RPL23AP80, RP11-626I20.2, AC011242.5, CXorf66, DRC11L, RNF19BPX, ADAM3B, CTC-457E21.4, FBXO24, BPIFA4P,
NDUFA5P1, YTHDF1P1, RP1-69E11.3, OR5F1, LDHC, NWD1, DNAH17, TRAV7, FCF1P6, SLC22A10, SLC5A5, GEMIN2P2, ZPBP2, IFNWP5, MSANTD1, CTD-3233P19.8, PRAMEF10, FBXW10, VRTN, FNDC7, RP11-959F10.6, RP11-166J22.1, AC016831.6, HIPK4, POU1F1,
RP11-402G3.6, CATSPERD, CTC-303L1.1, TMEM202, RPSAP67, IFNA6, RP4-728D4.3, RPS3AP2, ALOX15P2, TEKT3, FUT2BP, RP5-1049G16.4, RP11-185O21.1, ASB10, RGPD3, CTC-490E21.12, VWA3A, BMPR1B, SPZ1, TBC1D15, PSG6, RP11-28O3.1, FAM47B, MSH4, SLC25A30,
POTEH, RP4-792G4.3, TGM4, MRE11P1, NEK4P3, RYR1, RP11-30P6.1, RP11-429P7.1, OR8J1, RP11-174O3.1, AC009313.2, FBXW12, RP11-215P8.1, LRRC36, CTD-2119L1.1, RP11-731C17.1, RP11-162I7.2, VENTXP7, ODAPH, RPSAP22, AC027612.3, CLNS1AP1, C10orf67, CTB-95D12.1, CHCT1,
YME1L1P1, OR7E18P, RP11-665E10.5, GSTT4, TPTE2P3, OR2U2P, ZNF674, AC112220.2, NF1P2, GRK4, RP3-419C19.3, OR1J1, RP11-109G23.1, DPPA2P2, AL022344.2, MRPS18BP2, SPATA31A1, RP11-308N19.5, RAB28P2, WHAMMP3, RP11-289E15.1, RP11-9G10.1, C1orf87, PRAMEF35P, RP3-477O4.5,
TRIM53AP, FRG2, EEF1A1P40, FAM217A, ETF1P3, RP11-200A13.3, GCSHP2, RP11-179G8.1, AC000077.2, OR9I3P, RP11-39H3.1, ICE2P1, AP000936.5, RP11-339F13.2, RP11-204M4.1, AC114783.1, PSD2, NEB, MTND1P28, RPSAP64, ALLC, CXXC1P1, IQCJ, RP1-274L7.3, RP11-2C24.5,
OR5H7P, MED17, POTEI, KLF4P1, RP11-15D14.2, RPS12P10, SPANXN1, RP11-218D6.3, DNAI2, NANOGNBP2, ZNF280B, RP11-776K3.1, RP11-405F3.2, HIGD1AP2, CYCSP26, RP11-737F10.1, UBE3AP2, RP11-967K21.2, LPCAT2BP, SLC6A3, RP11-317G22.2, GRPEL2P1, GJE1, RP11-163O19.11, TUBB8P2,
WDR49, EFCAB8, COX5BP8, KRTDAP, ZNF829, HMGB1P25, BNIP3P23, ADAMTS20, RP11-286H14.2, RP11-1059L18.1, CORIN, COPS8P3, RP11-22C8.1, DMP1, SNX31, ZNF840P, CCDC190, OR2D2, RP11-546M4.1, PSMB7P1, MTND2P15, RP11-95P2.4, RP11-18O15.1, CTC-280C13.1, RP5-1092L12.2,
MYPN, TAS2R16, OR2B3, RP11-14J7.7, CHCHD2P5, OR8H2, POU5F1P7, FRG2MP, C5orf47, AC010468.3, CUL1P1, OR4A16, RP11-59K5.1, RP11-313I2.7, TRIM51FP, RP11-167P22.5, FTLP18, ZNF563, GSG1L2, OR10AK1P, MCF2, OR5T1, EVPLL, SDAD1P3, RP11-44N17.2,
RP11-522B15.1, RP11-542E6.3, MTND1P26, RP11-428I12.1, RPSAP35, FRG2FP, RP11-326A19.2, NLRP5, ACTR6P1, RP1-72A23.1, OR4C48P, GOLGA6D, ELOCP3, CTC-311G1.2, CTD-2568A17.1, MTND4P8, OR6R1P, BUD31P1, SLC20A1P2, RPL21P43, PABPC1P9, FRG2DP, SNTN, GMCL2, CTD-2183H9.3

Transcription factor: ZSCAN10 (zinc finger and SCAN domain containing 10)
